nuclear membrane
Candidozyma auris, Gene Ontology annotations

Either of the lipid bilayers that surround the nucleus and form the nuclear envelope; excludes the intermembrane space.

Identifier: GO:0031965
Parent terms: is a organelle membrane; part of nuclear envelope
Child terms with annotated genes: nuclear inner membrane (1)
Aspect: cellular component
Evidence codes: IEA electronic annotation

Genes annotated directly: located in, IEA (9):
- B9J08_000310
- B9J08_001835
- B9J08_002137
- B9J08_002386
- B9J08_002819
- B9J08_003360
- B9J08_004611
- CJI97_001931
- CJI97_002496
